microRNA set: metanephric thick ascending limb development (GO:0072233)
Species: Homo sapiens
Database: miEAA, GO Annotations indirect mature

microRNAs (27):
hsa-miR-1207-5p hsa-miR-1250-5p hsa-miR-1469 hsa-miR-1909-3p hsa-miR-3140-5p hsa-miR-3180 hsa-miR-3180-3p hsa-miR-3196 hsa-miR-345-3p hsa-miR-3620-3p hsa-miR-3960 hsa-miR-4423-3p hsa-miR-4467 hsa-miR-4479 hsa-miR-4746-3p hsa-miR-4763-3p hsa-miR-4790-3p hsa-miR-5197-5p hsa-miR-604 hsa-miR-628-5p hsa-miR-658 hsa-miR-6722-3p hsa-miR-6816-5p hsa-miR-6820-5p hsa-miR-8072
hsa-miR-877-3p hsa-miR-885-3p
